potassium channel activity
Xenopus tropicalis, Gene Ontology annotations

Enables the energy-independent facilitated diffusion of a potassium ion through a transmembrane aqueous pore or channel.

Identifier: GO:0005267
Parent terms: is a monoatomic cation channel activity; is a potassium ion transmembrane transporter activity
Child terms with annotated genes: intracellular sodium-activated potassium channel activity (3); voltage-gated potassium channel activity (100); calcium-activated potassium channel activity (11); kainate selective glutamate receptor activity (5); potassium ion leak channel activity (15)
Aspect: molecular function
Evidence codes: IBA biological aspect of ancestor; IEA electronic annotation; ISS sequence or structural similarity

Genes annotated directly (4):
- tmem38a (transmembrane protein 38A): enables, IEA; ISS; IBA
- tmem38b (transmembrane protein 38B): enables, IEA; ISS; IBA
- pkd2 (polycystin 2, transient receptor potential cation channel): enables, IBA
- abcc9 (ATP binding cassette subfamily C member 9): contributes to, IBA

Genes annotated directly: enables, IEA (23):
- kcnj13 (potassium inwardly rectifying channel subfamily J member 13)
- kcnk1 (potassium channel, two pore domain subfamily K, member 1)
- kcnk10 (potassium channel, two pore domain subfamily K, member 10)
- kcnk12 (potassium channel, two pore domain subfamily K, member 12)
- kcnk13 (potassium channel, two pore domain subfamily K, member 13)
- kcnk15 (potassium channel, two pore domain subfamily K, member 15)
- kcnk16 (potassium channel, two pore domain subfamily K, member 16)
- kcnk18 (potassium channel, two pore domain subfamily K, member 18)
- kcnk2 (potassium channel, two pore domain subfamily K, member 2)
- kcnk3 (potassium channel, two pore domain subfamily K, member 3)
- kcnk4 (potassium channel, two pore domain subfamily K, member 4)
- kcnk5 (potassium channel, two pore domain subfamily K, member 5)
- kcnk6 (potassium channel, two pore domain subfamily K, member 6)
- kcnk7 (potassium channel, two pore domain subfamily K, member 7)
- kcnk9 (potassium channel, two pore domain subfamily K, member 9)
- kcnmb2 (potassium channel subfamily M regulatory beta subunit 2)
- kcnq1 (potassium channel, voltage gated KQT-like subfamily Q, member 1)
- kcnq2 (potassium channel, voltage gated KQT-like subfamily Q, member 2)
- kcnq3 (potassium voltage-gated channel subfamily Q member 3)
- kcnq4 (potassium channel, voltage gated KQT-like subfamily Q, member 4)
- kcnq5 (potassium channel, voltage gated KQT-like subfamily Q, member 5)
- LOC100492908 (potassium voltage-gated channel subfamily KQT member 1)
- XB5727110 (potassium two pore domain channel subfamily K member 16)

Further genes annotated to more specific terms (94):
cnga2, cnga3, cnga4, grik1, grik2, grik3, grik4, grik5, hcn1, hcn2, hcn4, kcna1, kcna10, kcna2, kcna3, kcna4, kcna5, kcna6, kcna7, kcnab1, kcnab2, kcnab3, kcnb1, kcnb2, kcnc1,
kcnc2, kcnc4, kcnd1, kcnd2, kcnd3, kcne1, kcne2, kcne3, kcne4, kcnf1, kcng1, kcng2, kcng3, kcng4, kcnh1, kcnh2, kcnh3, kcnh4, kcnh5, kcnh6, kcnh7, kcnh8, kcnj1, kcnj10, kcnj11,
kcnj12, kcnj14, kcnj15, kcnj16, kcnj2, kcnj20, kcnj22, kcnj3, kcnj4, kcnj5, kcnj6, kcnj8, kcnj9, kcnma1, kcnmb1, kcnmb3, kcnmb4, kcnn1, kcnn2, kcnn3, kcnn4, kcns1, kcns2, kcns3, kcnt1,
kcnt2, kcnt2l, kcnv1, kcnv2, LOC100489771, LOC100491227, LOC100492237, LOC100492899, LOC100494007, LOC100495085, LOC100497714, LOC101730557, LOC101731658, LOC108644721, LOC116410223, lrrc52, pkd2l1, rhbdf1, snap25
